# PD091227

Organism: Homo sapiens
Source: Probes & Drugs

Targets (4):
- OPRD1 (opioid receptor delta 1): biochemical pActivity 5.69; cellular pActivity 5.68
- OPRK1 (opioid receptor kappa 1): cellular pActivity 7.41
- OPRL1 (opioid related nociceptin receptor 1): cellular pActivity 8.8
- OPRM1 (opioid receptor mu 1): cellular pActivity 7.43
